Yellow fever
Homo sapiens, Enrichr library Jensen DISEASES

Set type: genes associated with a disease
Resource: http://diseases.jensenlab.org/

Genes (15):
- CD4 (CD4 molecule)
- CD40LG (CD40 ligand)
- CD8A (CD8 subunit alpha)
- CFAP410 (cilia and flagella associated protein 410)
- CSPG5 (chondroitin sulfate proteoglycan 5)
- DPT (dermatopontin)
- EIF3L (eukaryotic translation initiation factor 3 subunit L)
- ERVW-1 (endogenous retrovirus group W member 1, envelope)
- KRAS (KRas proto-oncogene, GTPase)
- OAS2 (2'-5'-oligoadenylate synthetase 2)
- PRNT (prion locus lncRNA, testis expressed)
- RAF1 (Raf-1 proto-oncogene, serine/threonine kinase)
- SPCS1 (signal peptidase complex subunit 1)
- TKFC (triokinase and FMN cyclase)
- VSIR (V-set immunoregulatory receptor)
